# LIN28B (lin-28 RNA binding posttranscriptional regulator B)

Organism: Homo sapiens
Source: ChEA3 tissue library, skin
Content: genes co-expressed with the factor in samples of this tissue

Co-expressed genes (300):
LIN28A, USP44, SALL4, RIMS4, TRIM71, CECR2, SEPHS1, ADD2, NR6A1, BEND4, VRTN, L1TD1, CAMKV, ACVR2B, ZIC5, UNC5D, CRIPTO, CRIP3, BNIP3P9, SNRPN, ARID3B, DNMT3B, IGF2BP1, GABRB3, NMRK2,
CRYGEP, KIF1A, MSH2, GRID2, PROKR1, ZIC3, RP11-554D14.2, TAFA4, RCOR2, ZFP42, OTX2, RP5-1155K23.4, SYT6, TERF1, KLKB1, CENPVL1, RP11-141O19.1, CNTNAP2, TUNAR, SINHCAF, PHC1, VASH2, CBX2, PDZD4, KLHL23,
ZIC2, NLN, SALL2, ZSCAN10, POLR3G, CNMD, JPH3, JARID2, KIF5C, YBX2, SCN4A, PDE9A, KLHDC7A, ZDHHC22, NKAIN1, AASS, GALNT17, ANKRD18CP, TET1, N4BP3, FZD5, PHC1P1, PRDM14, PODXL, RP1-302G2.5,
OGDHL, SLC7A3, ZDHHC19, CHST4, PHF21B, KCNG3, GABRA5, STRBP, CTD-2561J22.2, CBS, APELA, PSIP1, DGKK, UNC13A, FAM131B, MSX2P1, JADE1, ANOS1, IGF2BP3, FAM169A, FGFR4, TMEM178B, TMEM132B, LARP7, PRM1,
DPPA4, LL0XNC01-16G2.1, PIM2, CLDN6, SYT1, GDF3, MSANTD3-TMEFF1, GAL3ST3, NLGN4X, LAPTM4B, KIRREL2, RASL11B, PIPOX, JPH4, SLC2A3, TUBB2B, ENTREP2, SCG3, WNK3, C13orf42, NIPSNAP1, UGP2, RAB17, IL17RD, GLDC,
LRFN2, CACNG5, CALB1, MCRIP2P1, CCDC92B, NAP1L3, PROM1, C16orf96, ALPL, LRRC3B, VWDE, CD24, IGSF21, TEX15, LRRN1, NNAT, LHFPL4, SEMA6A, RP11-420K14.3, SCAMP5, ADCYAP1R1, ENHO, JAKMIP2, NUDT10, AC124312.1,
PRSS44P, ANKRD24, PDYN, SYT3, KDM1A, MYCLP1, DPEP3, TRIM24, CACNA1I, TACR3, SYT4, HTR7, NANOG, RAB3C, UCMA, EPHA1, ABCB10P1, ZNF589, CHST8, C19orf84, COL26A1, ADCY5, FAM220CP, ITLN2, ADCY2,
RP11-240B13.2, SMPDL3B, SNAI3, TBX22, CD200, CRABP1, RNF2P1, ZNF732, PABPC1L2B, GHRHR, SLC16A1, GPC4, MAGEL2, PALM3, TSPAN33, IGSF1, PLA2G3, AC027612.4, KLHL4, B3GNT7, RIMS3, FREM2, NFE2L3, PROKR2, GPR19,
RND2, EPHA8, ROR1, GET1P1, KDR, STK26, MFSD6L, HPCAL4, RAB15, RP11-255A11.4, CELSR3, BUB1B, PRSS46P, PRSS45P, MSH6, GH2, ZNF423, FGFBP3, DPYSL3, RP11-114H24.2, ALPK3, RPL39L, KCNK5, AIF1L, ANKRD34B,
CRYGB, ORC1, IGLON5, HRH3, SET, ZNF678, SYT2, TCEAL5, OR3A2, CALCR, HTR2C, PRSS50, LCK, ZNF92, USP28, RAB11FIP4, RP11-520B13.8, RP11-277E18.2, PTPN5, NUP210, GRIK5, ARHGAP19, TNNI3, FIMP1, SOX2,
EPHA7, CRMP1, SUPT20HL2, GFPT2, HCN4, PFAS, LY6L, HLA-DPB2, PNMA3, GRPR, MDN1, ZNF730, AMBP, HIP1, FAM163B, CENPV, DAZL, USP9X, LA16C-349E11.1, FRAS1, HTR1A, NUP205, RP11-168P6.2, RAB39A, ZNF525,
PVALB, TMEFF1, RAC3, ZMYM3, FNBP1L, IQGAP2, PPM1E, TRIM28, TEK, GABRQ, ATP1A2, RP11-524C21.1, MT1H, TEAD2, MYCN, PRKCG, TCF15, MED12L, RCC2, ADAMTS20, PCDHA11, ZNF695, SMARCC1, AF165138.7, CACNA2D2
